adenosine 5'-monophosphoramidase activity
Xenopus tropicalis, Gene Ontology annotations

Catalysis of the reaction: adenosine 5'-monophosphoramidate + H2O = AMP + NH4+. Other substrates include AMP-morpholidate, AMP-N-alanine methyl ester and AMP-alpha-acetyl lysine methyl ester.

Identifier: GO:0043530
Synonyms: adenosine 5' monophosphoramidase activity; adenosine 5'-monophosphoramidate hydrolase activity
Parent terms: is a hydrolase activity, acting on carbon-nitrogen (but not peptide) bonds, in linear amides
Aspect: molecular function
Evidence codes: IEA electronic annotation; ISS sequence or structural similarity

Genes annotated directly (1):
- hint3 (histidine triad nucleotide binding protein 3): enables, ISS; IEA
